Organism: Canis lupus familiaris
Source: Gene Ontology annotations
Aspect: biological process
Evidence codes: IBA biological aspect of ancestor; IEA electronic annotation

Genes annotated directly (1):
- UOX (urate oxidase): involved in, IEA; IBA

Further genes annotated to more specific terms (3):
- GDA (guanine deaminase)
- URAD (ureidoimidazoline (2-oxo-4-hydroxy-4-carboxy-5-) decarboxylase)
- XDH (xanthine dehydrogenase)

GO term: purine nucleobase catabolic process
The chemical reactions and pathways resulting in the breakdown of purine nucleobases, one of the two classes of nitrogen-containing ring compounds found in DNA and RNA, which include adenine and guanine.
Identifier: GO:0006145
Synonyms: purine base breakdown; purine base catabolic process; purine base catabolism; purine base degradation
Parent terms: is a purine nucleobase metabolic process; is a nucleobase catabolic process; is a purine-containing compound catabolic process
Child terms with annotated genes: guanine catabolic process (3); hypoxanthine catabolic process (2); xanthine catabolic process (2)
